# membrane raft assembly (GO:0001765)

Organism: Mus musculus
Source: miEAA, GO Annotations indirect mature

microRNAs (5):
- mmu-miR-124-3p
- mmu-miR-1903
- mmu-miR-207
- mmu-miR-340-5p
- mmu-miR-362-5p
